GO term: glycolytic process through fructose-6-phosphate
Species: Danio rerio
Database: Gene Ontology annotations
Description: The chemical reactions and pathways resulting in the breakdown of a monosaccharide into pyruvate, occurring through a fructose-6-phosphate intermediate, with the concomitant production of ATP and NADH.
Identifier: GO:0061615
Synonyms: glycolysis through fructose-6-phosphate
Parent terms: is a glycolytic process
Child terms with annotated genes: glycolytic process through glucose-6-phosphate (2)
Aspect: biological process
Evidence codes: IEA electronic annotation

Genes annotated directly: involved in, IEA (4):
pfkla, pfkmb, pfkpa, pfkpb

Further genes annotated to more specific terms (2):
pfklb, pgam1b
